Organism: Homo sapiens
Source: GenCC gene-disease validity submissions

Genes (1):
- UNC13A (unc-13 homolog A): definitive (autosomal recessive, ClinGen) PMID:10440375 PMID:17167095

Disease: neurodevelopmental disorder with hypotonia, epilepsy, and absent speech
Identifier: MONDO:0980940
